Transcription factor: ZNF248 (zinc finger protein 248)
Species: Homo sapiens
Database: ChEA3, Enrichr query co-occurrence library
Content: the 300 genes that most often appear with the factor in gene lists submitted for enrichment analysis

Co-occurring genes (298):
EGR1, NCOA3, LRIG1, SERPINB8, HHAT, CTDSP2, CHD6, ARID5B, PXDN, CITED2, LCOR, FOS, BHLHE40, DPYSL2, PDPK1, HOOK1, PIK3R1, DDR2, CADPS2, HOOK2, AURKB, TXNIP, ZNF25, ZNF33B, B3GNT2,
NREP, KLF12, ZNF292, PIGU, ITM2C, COLEC11, JUN, METAP2, TCF7L2, SMAD3, ARHGAP42, TNFAIP3, DDIT4, PRKACB, FZD9, MAF, ZNF91, CHD9, CEMIP2, ATF3, DMTF1, ID2, KLHL24, PKN1, GNPDA1,
PCDHB16, ABCA1, CDKN1A, KLF6, LPAR1, RORA, PBX1, NFIA, SOCS2, NRP1, KAT6B, CAPRIN2, BRWD1, SATB1, PRNP, AUTS2, ATP2B4, THBS1, SGK1, CELF2, NFIB, ID3, MEF2C, TGFBR3, ZNF33A,
POLR1B, MLF2, SSBP2, PTCH1, ZNF280D, ZNF518A, BTG2, EPHA4, HNRNPU, BAZ2B, TRAF3, KLF4, DUSP4, MYC, POLR1G, BCL11A, SOS1, MBNL1, JMJD1C, TRPS1, TTC3, SMIM29, SORT1, ZFP14, FGFR1,
MEIS2, HIVEP2, SLF2, ARRDC3, IFIT1, KMT2A, TRIB2, AKT3, NBEA, PTBP2, ATP8A1, MBNL2, ZEB1, IFIT3, ZNF608, ENO2, MEIS1, ATXN1, DKK1, ID1, OSER1, SVIL, ABLIM1, ZNF37A, TCF12,
PGF, PLK2, DENND1B, MYBL1, PRKCSH, CELSR1, LPP, GADD45A, OGT, GBP2, VCAN, ARL4C, AHNAK, SLC7A11, DUSP6, PCDH9, PDCD4, GADD45B, CCND2, LGALSL, PLPPR3, PRSS23, IRS2, PITRM1, VCL,
ZNF302, ATP1B1, MELTF, NAPEPLD, ZNF260, LUC7L3, PDE4D, SAMD4A, NR1D2, DUSP12, VPS13A, DUSP5, TP53INP1, IFI6, BCL2, PDE4DIP, PPFIBP1, NR3C2, CLK4, CYP1B1, ZNF83, VSIG2, MLLT3, ALDH5A1, TLE4,
HECA, CCNG2, SESN1, NEDD4L, MXI1, MACF1, NR2F2, ATRX, ANK3, TET1, RHOBTB3, ENC1, ZBED5, CD44, BMPR2, FN1, NFKBIZ, GLS2, ACVR2A, PDE4B, FRY, SORL1, EPM2AIP1, ZFP62, AMIGO2,
SENP7, ADD3, PTGS2, ZEB2, BCL2L11, MGLL, FZD2, SOX9, RSRP1, PCDHGA5, ACSL1, IL6ST, SLC22A5, CPEB2, N4BP2L2, DLEC1, ROBO1, NRIP1, ZNF780B, SYNE2, SLC38A1, RABGAP1L, RGS2, VIM, JAG1,
MEGF9, GLCCI1, ZFHX3, TSC22D3, ZNF84, ADGRL2, PNISR, SIPA1L2, CREBZF, MKI67, ZFC3H1, OXR1, SLC38A2, ANKRD12, PTP4A3, CCN2, DST, IFI44, INSIG1, CAV1, LYST, ARHGEF3, PROS1, SETBP1, FAM111A,
ZBED8, PCMTD2, CDK6, VPS13C, GSTA4, ABCA5, FOXN3, RFX3, CREBRF, OPTN, KIF1B, HOOK3, SELENOP, BCL6, PLCL2, ZNF441, CEP68, IKZF2, CYBRD1, FNBP1L, CCN1, ADM, ITGB1, ETS1, ATM,
P4HA1, NDRG1, PRICKLE1, ALCAM, ARHGAP12, B4GALT6, RALGPS2, DNM3, CFLAR, SLC7A5, CDC42EP3, CD47, AFF3, PGAP1, NR4A2, PLAG1, PHLDA1, PTGER4, NEURL1, TMT1A, MYCBP2, STAT1, EFNB2
